Set: Nuclear hormone receptor, ligand-binding
Species: Homo sapiens
Database: Harmonizome dataset InterPro Predicted Protein Domain Annotations
Link: https://www.ebi.ac.uk/interpro/entry/IPR008946
Set type: protein domain
Association: protein-protein domain associations by sequence similarity to domain signatures
Measurement: association by computational motif search

Genes (47):
ESRRA, RARB, RARA, VDR, RXRG, PGR, NR2F2, THRB, NR0B1, ESRRG, NR1I2, NR2C1, NR2E3, NR5A2, NR2F1, NR2C2, PPARD, NR2E1, NR4A2, RXRA, NR3C1, ESR2, NR1I3, NR5A1, ESRRB,
NR3C2, NR6A1, NR0B2, NR4A1, AR, THRA, PPARA, RORA, NR1H4, HNF4A, RARG, PPARG, NR2F6, RORC, HNF4G, NR1H3, NR1H2, NR1D1, ESR1, NR1D2, RXRB, NR4A3
